# MYLK3 (myosin light chain kinase 3)

Organism: Homo sapiens
Source: KEA3, BioGRID 2021 library
Content: binding partners from BioGRID

Interacting proteins (7):
- MAPK12 (mitogen-activated protein kinase 12)
- MYC (MYC proto-oncogene, bHLH transcription factor)
- CALM3 (calmodulin 3)
- OBSL1 (obscurin like cytoskeletal adaptor 1)
- HSP90AA1 (heat shock protein 90 alpha family class A member 1)
- MAPK14 (mitogen-activated protein kinase 14)
- ALB (albumin)
